GO term: deoxyribodipyrimidine photo-lyase activity
Species: Xenopus laevis
Database: Gene Ontology annotations
Description: Catalysis of the reaction: cyclobutadipyrimidine (in DNA) = 2 pyrimidine residues (in DNA). This reaction represents the reactivation of irradiated DNA by light.
Identifier: GO:0003904
Synonyms: CPD photolyase activity; deoxyribodipyrimidine photolyase activity
Parent terms: is a DNA photolyase activity
Aspect: molecular function
Evidence codes: IEA electronic annotation

Genes annotated directly (1):
- phr.L (CPD photolyase-like L homeolog): enables, IEA
